# coenzyme Q10 deficiency

Organism: Homo sapiens
Source: GenCC gene-disease validity submissions

Genes (1):
- COQ8A (coenzyme Q8A): definitive (autosomal recessive, Illumina) PMID:18319072 PMID:18319074

Identifier: MONDO:0018151
